DrugBank Drug Targets
Organism: Homo sapiens
Source: Harmonizome
Sets of proteins targeted by drugs by manual literature curation

CES1, SDHA (Thenoyltrifluoroacetone)
ENO2, ENO3, PKLR, PKM, TPI1 (2-Phosphoglycolic Acid; The O-phospho derivative of glycolic acid. (Chemical Entities of Biological Interest Ontology, CHEBI_17150))
TNNC1, VDAC1, VDAC2, VDAC3 (Dihydroxyaluminium)
ACTA1 (Sphinxolide B)
DCK, DNMT1 (Decitabine)
ESR1, ESR2, ESRRG (Afimoxifene; A tertiary amino compound that is tamoxifen in which the phenyl group which is in a Z- relationship to the ethyl substituent is hydroxylated at the para- position. It is the active metabolite of tamoxifen. (Chemical Entities of Biological Interest Ontology, CHEBI_44616))
F10, SERPINC1 (Fondaparinux sodium; An organic sodium salt, being the decasodium salt of fondaparinux. (Chemical Entities of Biological Interest Ontology, CHEBI_31632))
NFKB1, NFKB2 (NOX-700)
ADRA2A, ADRA2B (Guanfacine)
CAD (N-(phosphonacetyl)-L-aspartic acid)
CA1, CA2, CA4, CA5A (Brinzolamide)
ARSA, COMT (Micafungin)
FSHR (Urofollitropin)
SQLE (Naftifine)
OPRD1, OPRK1, OPRM1 (Sufentanil; An anilide resulting from the formal condensation of the aryl amino group of 4-(methoxymethyl)-N-phenyl-1-[2-(2-thienyl)ethyl]piperidin-4-amine with propanoic acid. (Chemical Entities of Biological Interest Ontology, CHEBI_9316))
ABCG2, ALDH2 (Daidzin)
ACHE, BCHE (Pralidoxime; A pyridinium ion that is 1-methylpyridinium substituted by a (hydroxyimino)methyl group at position 2. (Chemical Entities of Biological Interest Ontology, CHEBI_8354))
MAPK1 ((1aR,8S,13S,14S,15aR)-5,13,14-trihydroxy-3-methoxy-8-methyl-8,9,13,14,15,15a-hexahydro-6H-oxireno[k][2]benzoxacyclotetradecine-6,12(1aH)-dione)
CHRM1, HRH2 (Methantheline)
HTR1A (Lysergic Acid Diethylamide; An ergoline alkaloid arising from formal condensation of lysergic acid with diethylamine. (Chemical Entities of Biological Interest Ontology, CHEBI_6605))
CASP1 (Pralnacasan)
ABCB1 (Gramicidin D)
PREP (Monothioglycerol; A thiol that is glycerol in which one of the primary hydroxy groups is replaced by a thiol group. (Chemical Entities of Biological Interest Ontology, CHEBI_74537))
HTR2C, MTNR1A, MTNR1B (Agomelatine)
HRH2 (Metiamide; An imidazole that has formula C9H16N4S2. (Chemical Entities of Biological Interest Ontology, CHEBI_6896))
LCT ((1S,2S,3R,4S,5S)-2,3,4-TRIHYDROXY-5-(HYDROXYMETHYL)CYCLOHEXYL (1E)-2-PHENYL-N-(SULFOOXY)ETHANIMIDOTHIOATE)
CDK1, CDK5, GSK3B (Alsterpaullone)
APRT (9-Deazaadenine)
FABP4, GPHN (Propanoic Acid)
ESR1, PGR (Allylestrenol)
